Organism: Homo sapiens
Source: Probes & Drugs

Targets (10):
- FLT3 (fms related receptor tyrosine kinase 3): biochemical pActivity 7.62
- BLK (BLK proto-oncogene, Src family tyrosine kinase): biochemical pActivity 6.43
- CSK (C-terminal Src kinase): biochemical pActivity 5.37
- KDR (kinase insert domain receptor): biochemical pActivity 5.44
- TEK (TEK receptor tyrosine kinase): biochemical pActivity 6.6
- FYN (FYN proto-oncogene, Src family tyrosine kinase): biochemical pActivity 7.6
- SRC (SRC proto-oncogene, non-receptor tyrosine kinase): biochemical pActivity 7.38
- HCK (HCK proto-oncogene, Src family tyrosine kinase): biochemical pActivity 9.4; cellular pActivity 9.37
- LCK (LCK proto-oncogene, Src family tyrosine kinase): biochemical pActivity 7.82
- LYN (LYN proto-oncogene, Src family tyrosine kinase): biochemical pActivity 6.37

Compound: A 419259
